Relations of Homo sapiens FBRSL1 in curated interaction databases, through Pathway Commons

FBRSL1 interacts with BCOR (BioGRID) [PMID 33722704]; BRD2 (BioGRID) [PMID 36736316]; CPEB1 (IntAct/BioGRID) [PMID 35140242]; CSNK2A1 (IntAct/BioGRID) [PMID 27705803, 32707033, 33961781]; CSNK2A2 (IntAct/BioGRID) [PMID 23455922, 26186194, 28514442, 33961781]; CSNK2B (BioGRID) [PMID 33961781]; CTBP1 (IntAct) [PMID 35016035]; DAZL (BioGRID) [PMID 29395067]; DCAF7 (IntAct/BioGRID) [PMID 27705803, 28514442, 33961781, 35016035, 37689310]; ERG (IntAct/BioGRID) [PMID 35140242]; FANCD2OS (BioGRID) [PMID 33961781]; FEV (IntAct/BioGRID) [PMID 35140242]; FOXI1 (IntAct/BioGRID) [PMID 35140242]; FOXL1 (IntAct/BioGRID) [PMID 35140242]; GATA2 (IntAct/BioGRID) [PMID 35140242]; GATA3 (IntAct/BioGRID) [PMID 35140242]; GCM1 (IntAct/BioGRID) [PMID 35140242]; HNRNPL (BioGRID) [PMID 28611215]; KLF3 (IntAct/BioGRID) [PMID 35140242]; KLF8 (IntAct/BioGRID) [PMID 35140242]; LZTS2 (BioGRID) [PMID 29395067]; MYC (BioGRID) [PMID 30415952]; NFIC (IntAct/BioGRID) [PMID 35140242]; NR3C1 (BioGRID) [PMID 31182584]; PAX2 (IntAct/BioGRID) [PMID 35140242].
FBRSL1 interacts with PAX6 (IntAct/BioGRID) [PMID 35140242]; PAX7 (IntAct/BioGRID) [PMID 35140242]; PAX8 (IntAct/BioGRID) [PMID 35140242]; PAX9 (IntAct/BioGRID) [PMID 35140242]; PCGF3 (IntAct/BioGRID) [PMID 22325352, 27705803]; PCGF5 (IntAct/BioGRID) [PMID 22325352, 27705803]; PCGF6 (IntAct/BioGRID) [PMID 27705803]; PRDM1 (IntAct/BioGRID) [PMID 35140242]; RBMS1 (BioGRID) [PMID 29395067]; RING1 (IntAct/BioGRID) [PMID 27705803]; RNF2 (IntAct/BioGRID) [PMID 22325352, 24457600, 27705803]; RYBP (IntAct/BioGRID) [PMID 22325352, 26186194, 27705803, 28514442, 33961781]; SMAP2 (BioGRID) [PMID 29395067]; SOX6 (IntAct/BioGRID) [PMID 35140242]; SP100 (BioGRID) [PMID 31753913]; SP7 (IntAct/BioGRID) [PMID 35140242]; TAF1 (BioGRID) [PMID 31753913]; TBR1 (IntAct/BioGRID) [PMID 35140242]; TBXT (IntAct/BioGRID) [PMID 35140242]; TEAD1 (IntAct/BioGRID) [PMID 35140242]; TLE3 (BioGRID) [PMID 37689310]; TLX1 (IntAct/BioGRID) [PMID 35140242]; TLX2 (IntAct/BioGRID) [PMID 35140242]; TLX3 (IntAct/BioGRID) [PMID 35140242]; TOP3B (BioGRID) [PMID 35748872].
FBRSL1 interacts with TRIM25 (BioGRID) [PMID 29117863]; UBAP2L (BioGRID) [PMID 29395067]; VSX1 (IntAct/BioGRID) [PMID 35140242]; XPO1 (BioGRID) [PMID 26673895]; YAF2 (IntAct/BioGRID) [PMID 27705803, 28514442, 33961781].